Organism: Homo sapiens
Source: miEAA, TransmiR Transcription factors precursor

microRNAs (32):
hsa-mir-3120 hsa-mir-4485 hsa-mir-7113 hsa-mir-199a-2 hsa-mir-6760 hsa-mir-624 hsa-mir-181a-1 hsa-mir-4263 hsa-mir-346 hsa-mir-548f-3 hsa-mir-2278 hsa-mir-3654 hsa-mir-5187 hsa-mir-27b hsa-mir-8084 hsa-mir-24-1 hsa-mir-4691 hsa-mir-3117 hsa-mir-99a hsa-mir-214 hsa-mir-181b-1 hsa-mir-181a-2 hsa-mir-181b-2 hsa-mir-615 hsa-mir-125b-2
hsa-mir-6863 hsa-mir-23b hsa-mir-8054 hsa-mir-6081 hsa-mir-629 hsa-mir-548s hsa-let-7c

microRNA set: HOXC9
